awareness
Homo sapiens, Harmonizome dataset GeneRIF Biological Term Annotations

Set type: biological term
Association: gene-biological term associations from literature-supported statements describing functions of genes
Measurement: association by literature curation

Genes (11):
ACE, BAP1, CDKN2A, CHRNA4, CHRNB2, COMT, CXCR4, DEL22Q11.2, KCNJ11, MAPT, PPARGC1A
